contractile ring contraction
Canis lupus familiaris, Gene Ontology annotations

The process of an actomyosin ring getting smaller in diameter.

Identifier: GO:0036213
Synonyms: contractile ring constriction
Parent terms: is a cytokinetic process; part of cytoskeleton-dependent cytokinesis
Aspect: biological process
Evidence codes: IEA electronic annotation

Genes annotated directly (1):
- LUZP1 (leucine zipper protein 1): involved in, IEA
